Organism: Homo sapiens
Source: Human Phenotype Ontology gene annotations

Genes with this phenotype in their diseases (7):
- PTPN22 (protein tyrosine phosphatase non-receptor type 22): Vogt-Koyanagi-Harada disease (ORPHA:3437, occasional); Giant cell arteritis (ORPHA:397, occasional)
- HLA-B (major histocompatibility complex, class I, B): Giant cell arteritis (ORPHA:397, occasional)
- P4HA2 (prolyl 4-hydroxylase subunit alpha 2): Giant cell arteritis (ORPHA:397, occasional)
- FAS (Fas cell surface death receptor): Vogt-Koyanagi-Harada disease (ORPHA:3437, occasional)
- ALX4 (ALX homeobox 4): Enlarged parietal foramina (ORPHA:60015, occasional)
- MSX2 (msh homeobox 2): Enlarged parietal foramina (ORPHA:60015, occasional)
- HLA-DRB1 (major histocompatibility complex, class II, DR beta 1): Vogt-Koyanagi-Harada disease (ORPHA:3437, occasional); Giant cell arteritis (ORPHA:397, occasional)

Phenotype: Scalp tenderness
Pain or discomfort of the scalp elicited by palpation.
Identifier: HP:0100809
Synonyms: Scalp hypersensitivity
Parent terms: is a Abnormal scalp morphology
